Transcription factor: NEUROG3 (neurogenin 3)
Species: Homo sapiens
Database: ChEA3, Enrichr query co-occurrence library
Content: the 300 genes that most often appear with the factor in gene lists submitted for enrichment analysis

Co-occurring genes (295):
CACNA1A, INSM1, SLC6A2, NEUROD1, FEV, PTP4A3, S100G, TAC1, ADRA2A, VSIG2, NCOA3, PAX6, LHX5, EN2, ONECUT1, ONECUT2, CHD6, ATOH1, CDX2, FOXA2, PCDH8, LGALS12, NEURL1, SOX1, FOXD3,
FOXA1, NEUROG1, LHFPL3, LMX1B, LHX1, MAFB, CHGA, FOXB1, NRN1, ASCL2, NPTX2, GATA4, LOXL2, MNX1, CDK5R2, POU3F3, ZBTB16, AURKB, FOS, EGR1, C1QTNF1, PRMT8, PAX5, CXCL10, TINAGL1,
PXDN, CACNA1E, BHLHE40, MOCOS, NR2F2, TRPM2, PLPPR3, PITX2, ASCL1, BCL11A, PDHX, GPRIN1, NEUROG2, LEF1, EGR2, SOX11, EVX1, LGALSL, PAX2, PCSK1, KIF26B, PROX1, GAD1, HOXC13, GBX2,
GATA3, DLL1, FZD9, HHAT, LHX3, SP5, CPNE1, PRDM16, KCNMA1, HOOK1, GRIK3, KLF4, HNF1B, SOX9, DLK1, ESRRG, NPPC, ATF3, BMP7, HNF4A, ADH7, LPAR1, KIT, MMP25, NTN1,
CDKN1A, CACNA1B, RET, IRX4, WT1, CDKN1C, PTPRT, CRMP1, PAX4, HOXB13, OSER1, PTPRN2, HES6, LBX1, NR5A2, LMX1A, POU4F2, LAMC2, RUNX1T1, WNT3, SLC18A3, EFNA2, BHLHE23, OLIG3, GADD45G,
EGR3, BARX1, EBF3, KRT19, SIX1, ISL1, PRPH, GFI1, CXCL12, IRX3, PAX3, HOOK2, CXCR4, WNT6, ADM, CELSR1, COL2A1, SFRP5, PAX8, TBX3, CBLN1, TSPAN8, LHX2, BDNF, CPAMD8,
ANK1, SOX14, CPLX2, SALL3, NR4A2, CHRNA4, PAX7, FGFR1, BRSK2, TLX3, TFAP2C, RASD1, SALL1, EOMES, CSTB, SLURP1, GATA6, BMP2, MEIS2, SYT13, MRTFA, BARX2, SSTR1, NTRK2, MSX2,
FGF9, POU4F1, WNT7B, EBF1, NEUROD2, BCL11B, PDGFRA, IRF8, ROBO3, SIM2, VGF, HOXA5, KHSRP, SNAP25, PTF1A, PROM1, SOX4, ID4, MME, CBFA2T3, CDH19, DLEC1, NPTX1, PAX9, IRX1,
CYP21A2, EN1, ITPKA, SOX2, SGK3, SOX17, CHGB, IGF2, SGK1, GFRA1, CYP26A1, NPY, NGFR, CRYBA2, ESPN, PHOX2B, ABCD1, SST, CLDN4, FMO4, GSX1, FEZF2, SIX2, ASIC2, ID2,
EDN1, CYP1B1, POU4F3, DKK1, PRDM14, CLDN3, PPARG, EMX1, SFRP1, DPYSL2, DSP, GAD2, OVOL2, MECOM, MELTF, IGSF21, NTF3, SHANK2, PHOX2A, SEZ6, TWIST1, NEFM, LHX4, DAB1, FZD10,
UNCX, CCND2, TCERG1L, BMP4, SIX3, GDF15, IHH, PDGFB, ID3, HES5, MLF2, NEFH, RGS2, PCSK2, DDIT4, SATB1, ALDH1A3, RGS18, NMNAT2, ZFHX3, GTPBP4, INA, GLI2, NR5A1, ALX4,
JUN, NR2F1, SLIT3, C1QL2, AJAP1, POU3F1, MSX1, DPYSL4, LGR5, NPAS3, MYCN, CADPS, TTR, TFAP2A, BARHL1, TAL1, HES2, SOX3, HEY2, SIM1
